23S rRNA pseudouridine(2605) synthase activity
Pseudomonas aeruginosa PAO1, Gene Ontology annotations

Catalysis of the reaction: uridine(2605) in 23S rRNA = pseudouridine(2605) in 23S rRNA.

Identifier: GO:0160139
Parent terms: is a rRNA pseudouridine synthase activity
Aspect: molecular function
Evidence codes: IEA electronic annotation

Genes annotated directly (1):
- PA3179 (ribosomal large subunit pseudouridine synthase B): enables, IEA
